Organism: Homo sapiens
Source: Harmonizome dataset DISEASES Experimental Gene-Disease Association Evidence Scores 2025
Set type: disease
Association: gene-disease associations by integrating evidence from experimental studies
Measurement: genetic association by data aggregation from genome-wide association and other genetic association studies

Genes (577):
HLA-DRB5, C1orf141, IL23R, OTUD3, RNF186, HLA-DRB1, HLA-DQA1, TMCO4, IL12RB2, BTNL2, TSBP1, HLA-DRA, PLA2G2E, IFNG, IL26, DYRK3, IL20, IL10, MAPKAPK2, IL19, ANKMY1, AQP12B, DUSP28, GPR35, KIF1A,
CAPN10, RNPEPL1, AQP12A, MST1, APEH, BSN, RNF123, GMPPB, AMIGO3, IP6K1, IKZF3, INSL6, PSMG1, BRWD1, FCGR3A, FCGR2A, HSPA6, NKX2-3, SLC25A28, R3HDML, HNF4A, SERINC3, TTPAL, PKIG, ENTR1,
PMPCA, SEC16A, INPP5E, PEX13, REL, PUS10, GPR25, CAMSAP2, KIF21B, INAVA, DNLZ, SNAPC4, CARD9, CCDC187, GPSM1, ZPBP2, GMEB2, LIME1, ARFRP1, TNFRSF6B, RTEL1, ZGPAT, SLC2A4RG, STMN3, ZBTB46,
JAK2, RCL1, HLA-DQA2, CCHCR1, TCF19, POU5F1, PSORS1C1, C6orf15, PSORS1C2, GOT1, PARK7, TNFRSF9, ERRFI1, GNA12, AMZ1, CARD11, TTC34, MMEL1, PRXL2B, PLCH2, PANK4, HES5, TNFRSF14, MLC1, ALG12,
MOV10L1, TTLL8, CRELD2, IL17REL, PIM3, DLD, CBLL1, LAMB1, SLC26A3, IL12B, NR5A2, TNXB, CYP21A2, C4B, TNFSF15, IRF8, ZBTB40, RSBN1, PHTF1, PTPN22, PGAP3, MIEN1, ERBB2, GRB7, AIRE,
PWP2, TRAPPC10, PLA2G2A, NXPE4, ICOSLG, DNMT3L, NXPE2, NXPE1, STAT5A, CAVIN1, STAT5B, STAT3, LRRC32, EMSY, OAZ3, THEM4, MRPL9, THEM5, LINGO4, RIIAD1, RORC, TDRKH, C2CD4D, TNPO3, ATP6V1F,
IRF5, KCP, FLNC, TNRC18, SLC29A4, FBXL18, UTS2, MANBA, SLC39A8, NFKB1, PLCL1, PPT2, PRRT1, GPSM3, RNF5, PBX2, NOTCH4, EGFL8, AGPAT1, AGER, SLC39A11, SNX20, CYLD, NOD2, NKD1,
ARPC2, TTYH3, ATF6B, FKBPL, TRAF3IP2, REV3L, TENT4B, BRD7, ADCY7, RPL3, PDGFB, SYNGR1, LRRC8C-DT, NFKBIL1, LTA, TNF, DDX39B, LTB, MICB, MCCD1, ATP6V1G2, ANKRD33B, DAP, GPR65, GALC,
IL1R1, IL1R2, SYT8, MRPL23, TNNI2, CTSD, LSP1, TNNT3, PSMG2, PTPN2, TNFSF8, TET2, ZBTB12, WHR1, NEU1, CFB, DXO, SLC44A4, NELFE, C2, EHMT2, C4A, PCBD2, CATSPER3, PITX1,
FOXO1, WDR88, SLC7A10, CEBPA, LRP3, INPP5D, DGKD, SAG, ATG16L1, RUFY4, CXCR1, CXCR2, DCTPP1, ZNF771, SEPTIN1, ZNF48, IRGM, SMIM3, ZNF300, SLC60A2, CHP2, PRKCB, CEP72, SLC9A3, TPPP,
IRF1, SLC22A4, SLC22A5, GSDMB, GSDMA, ORMDL3, PSMD3, LRRC3C, CDH3, ZFP90, SLC26A6, UQCRC1, NCKIPSD, TMEM89, CELSR3, COL7A1, UCN2, PFKFB4, IP6K2, IL18R1, IL18RAP, IL33R, SLC35D1, FYN, HLA-C,
CREM, CCNY, MRPL4, PDE4A, FDX2, ICAM3, RAVER1, CDC37, ZGLP1, TYK2, ICAM5, ICAM4, ICAM1, RICTOR, OSMR, ACAP3, INTS11, CPTP, MRPL20, CCNL2, PUSL1, MXRA8, TAS1R3, SCNN1D, AURKAIP1,
DVL1, ATG5, PRDM1, JRKL, MAML2, CCDC82, LITAF, SNN, TXNDC11, RMI2, HLA-DMB, SLC19A3, SCYGR6, DAW1, SCYGR8, CCL20, SCYGR7, IL5, PRKD2, CALM3, GNG8, DACT3, PTGIR, ATP6V0A1, SEMA6D,
RGS14, PFN3, F12, RAB24, PRR7, LMAN2, NSD1, GRK6, HMGXB4, TOM1, PRELID1, MXD3, SLC34A1, DBN1, ID4, NOTCH1, CD2BP2, NPIPB13, TBC1D10B, STRN4, CRTC3, IQGAP1, ZFP91, LPXN, CNTF,
GLYAT, LCOR, ADAD1, POMC, DNMT3A, NLRP2, KIR3DL1, KIR3DL2, NLRP7, KIR2DL4, KIR2DL1, FCAR, NCR1, REXO2, PNMT, CDKAL1, TCAP, STARD3, UBE2J2, B3GALT6, TNFRSF4, C1QTNF12, SDF4, TCF4, SMAD3,
AAGAB, IQCH, MAGI3, STAT4, STAT1, STIMATE, SFMBT1, RFT1, SACK1C, OIP5, CHP1, UQCC1, MMP24OS, EXD1, PROCR, NUSAP1, EDEM2, MMP24, EIF6, ATP6V0E1, ERGIC1, RPL26L1, CTSS, GOLPH3L, HORMAD1,
AUH, CTSK, ENSA, RAPH1, CD28, BRD2, HLA-DMA, HLA-DOA, HLA-DPB1, HLA-DPA1, AP4B1, HIPK1, BCL2L15, DCLRE1B, ELF1, WBP4, BOLL, AHR, IL7R, SPEF2, CDH1, CAPSL, UGT3A1, IDE, KIF11,
HHEX, ZPBP, IKZF1, CISD1, OSM, UBE2D1, LIF, HORMAD2, IPMK, SLC11A1, TMBIM1, GPBAR1, CAMK2A, PDGFRB, CATIP, ARSI, PNKD, AAMP, TMEM109, SLC15A3, CDX1, TMEM132A, CD6, CD5, SLC6A7,
ATAD3B, ANKRD65, VWA1, ATAD3C, TMEM278, GBF1, CUEDC2, ACTR1A, SLC68A1, PSD, NFKB2, SUFU, FBXL15, HMOX1, MCM5, USP36, CYTH1, PHYKPL, COL23A1, GMCL2, N4BP3, HNRNPAB, NHP2, RMND5B, ACOXL,
CERKL, ITGA4, BCL2L11, SLC60A1, DPCD, HECTD4, POLL, NAA25, ELK4, TRAFD1, LEMD1, CDK18, TRPS1, OR5B21, BTRC, TTC33, LPP, PLCG2, PHC2, ZNF362, CMIP, A3GALT2, RIMBP3C, PPIL2, YDJC,
UBE2L3, SDF2L1, CCDC116, YPEL1, SEPHS2, ZNF747, ZNF764, ZNF688, ZNF768, ITGAL, KRT222, SMARCE1, KRT24, CCR7, RTP3, LRRC2, CCR2, CCR5, CCRL2, LTF, KPNA7, SMURF1, CALHM5, TRAPPC3L, DSE,
CALHM4, CALHM6, POLR1C, CTIF, SMAD7, FAP, IFIH1, GCA, INSL4, PLGRKT, RLN1, RLN2, CH25H, LIPA, EVX1, HOXA11, HOXA10, HOXA13, HOXA7, HOXA6, HOXA9, HOXA5, HOXA1, HOXA2, HOXA3,
HOXA4, ITLN1, ITLN2, LY9, CD244, CUL2, SNX13, CEP131, PVALEF, LMTK1, SLC38A10, NDUFAF8, TEPSIN, BAIAP2, GLI3, TAP2, TAP1, PSMB8, PSMB9, HLA-DQB2, HLA-DOB, FNTB, MAX, IL21, IL2,
ANKRD26, ABI1

Gene list: Colitis
Inflammation of the COLON section of the large intestine (INTESTINE, LARGE), usually with symptoms such as DIARRHEA (often with blood and mucus), ABDOMINAL PAIN, and FEVER. (Experimental Factor Ontology, EFO_0003872)
